Organism: Saccharomyces cerevisiae
Source: YeastEnrichr library GO Biological Process 2018
Set type: genes annotated to a Gene Ontology biological process

Genes (10):
- APC1 (anaphase promoting complex subunit 1)
- APC2 (anaphase promoting complex subunit 2)
- CDC10 (septin CDC10)
- CDC5 (polo kinase CDC5)
- DBF20 (serine/threonine-protein kinase DBF20)
- KAP104 (Kap104p)
- NUD1 (Nud1p)
- SHS1 (septin SHS1)
- SKP1 (SCF ubiquitin ligase subunit SKP1)
- TEM1 (Ras family GTPase TEM1)

Gene list: exit from mitosis (GO:0010458)
